Drosophila kikkawai: curated Gene Ontology annotations
Source: UniProt-GOA
Evidence codes: IDA direct assay; ISS sequence or structural similarity

alpha-amylase activity (molecular function, GO:0004556)
- Amy1 (alpha-amylase): enables, IDA PMID:18308485
- Amyrel (Alpha-amylase-related protein): enables, ISS
